# h4/h2a histone acetyltransferase complex

Organism: Homo sapiens
Source: Harmonizome dataset COMPARTMENTS Text-mining Protein Localization Evidence Scores
Set type: cellular component
Association: protein-cellular component associations from automated text-mining of biomedical literature
Measurement: association by text-mining

A multisubunit complex that catalyzes the acetylation of histones H4 and H2A. (Gene Ontology, GO_0043189)

Genes (86):
- KAT5 (lysine acetyltransferase 5)
- EP400 (E1A binding protein p400)
- MRGBP (MRG domain binding protein)
- DMAP1 (DNA methyltransferase 1 associated protein 1)
- TRRAP (transformation/transcription domain associated protein)
- MORF4L2 (mortality factor 4 like 2)
- H4C12 (H4 clustered histone 12)
- H4C11 (H4 clustered histone 11)
- H4C9 (H4 clustered histone 9)
- H4C8 (H4 clustered histone 8)
- H4C14 (H4 clustered histone 14)
- H4C15 (H4 clustered histone 15)
- H4C4 (H4 clustered histone 4)
- H4C5 (H4 clustered histone 5)
- H4C6 (H4 clustered histone 6)
- H4C2 (H4 clustered histone 2)
- H4C3 (H4 clustered histone 3)
- H4C1 (H4 clustered histone 1)
- H4C16 (H4 histone 16)
- H4C13 (H4 clustered histone 13)
- SRRT (serrate, RNA effector molecule)
- SRCAP (Snf2 related CREBBP activator protein)
- YEATS4 (YEATS domain containing 4)
- ISCA2 (iron-sulfur cluster assembly 2)
- H2AC20 (H2A clustered histone 20)
- H2AC19 (H2A clustered histone 19)
- H2AC18 (H2A clustered histone 18)
- SMARCC1 (SWI/SNF related BAF chromatin remodeling complex subunit C1)
- BDP1 (BDP1 general transcription factor IIIB subunit)
- SUDS3 (SIN3A corepressor complex component SDS3)
- RUVBL1 (RuvB like AAA ATPase 1)
- HINT1 (histidine triad nucleotide binding protein 1)
- SETD2 (SET domain containing 2, histone lysine methyltransferase)
- H2AX (H2A.X variant histone)
- TADA3 (transcriptional adaptor 3)
- TRIM10 (tripartite motif containing 10)
- GLYATL1 (glycine-N-acyltransferase like 1)
- TRIM26 (tripartite motif containing 26)
- TRIM15 (tripartite motif containing 15)
- TBX2 (T-box transcription factor 2)
- KDM5C (lysine demethylase 5C)
- SMARCA2 (SWI/SNF related BAF chromatin remodeling complex subunit ATPase 2)
- SMG1 (SMG1 nonsense mediated mRNA decay associated PI3K related kinase)
- ING1 (inhibitor of growth family member 1)
- RUVBL2 (RuvB like AAA ATPase 2)
- MORF4 (mortality factor 4 (pseudogene))
- ACTR3B (actin related protein 3B)
- SMARCA4 (SWI/SNF related BAF chromatin remodeling complex subunit ATPase 4)
- ING3 (inhibitor of growth family member 3)
- OFD1 (OFD1 centriole and centriolar satellite protein)
- ATM (ATM serine/threonine kinase)
- KSR1 (kinase suppressor of ras 1)
- TBX5 (T-box transcription factor 5)
- NPAT (nuclear protein, coactivator of histone transcription)
- VPS72 (vacuolar protein sorting 72 homolog)
- H2AZ1 (H2A.Z variant histone 1)
- DNMT1 (DNA methyltransferase 1)
- SMARCA1 (SNF2 related chromatin remodeling ATPase 1)
- TP53 (tumor protein p53)
- UBE2N (ubiquitin conjugating enzyme E2 N)
- SIRT7 (sirtuin 7)
- SIRT4 (sirtuin 4)
- H2AC12 (H2A clustered histone 12)
- H2AC17 (H2A clustered histone 17)
- H2AC7 (H2A clustered histone 7)
- H2AJ (H2A.J histone)
- H2AC14 (H2A clustered histone 14)
- SIRT5 (sirtuin 5)
- H2AC11 (H2A clustered histone 11)
- GLI2 (GLI family zinc finger 2)
- MACROH2A2 (macroH2A.2 histone)
- H2AC4 (H2A clustered histone 4)
- H2AZ2 (H2A.Z variant histone 2)
- H2AC8 (H2A clustered histone 8)
- H2AB1 (H2A.B variant histone 1)
- H2AB2 (H2A.B variant histone 2)
- MACROH2A1 (macroH2A.1 histone)
- PRKDC (protein kinase, DNA-activated, catalytic subunit)
- TPR (translocated promoter region, nuclear basket protein)
- SIRT6 (sirtuin 6)
- SIRT2 (sirtuin 2)
- SIRT3 (sirtuin 3)
- H3-7 (H3.7 histone (putative))
- H3-3B (H3.3 histone B)
- H3-3A (H3.3 histone A)
- SIRT1 (sirtuin 1)
